# Delayed thelarche

Organism: Homo sapiens
Source: Human Phenotype Ontology gene annotations

Later than normal development of the breasts.

Genes with this phenotype in their diseases (2):
- CENPT (centromere protein T): short stature and microcephaly with genital anomalies (OMIM:618702, 1/1)
- TRMT10A (tRNA methyltransferase 10A): microcephaly, short stature, and impaired glucose metabolism 1 (OMIM:616033, 1/3)

Identifier: HP:0025515
Parent terms: is a Delayed puberty
